Organism: Homo sapiens
Source: Gene Ontology annotations
Aspect: biological process
Evidence codes: IDA direct assay; IEA electronic annotation; IMP mutant phenotype; ISS sequence or structural similarity

Genes annotated directly (7):
- CRIPTO (cripto, EGF-CFC family member): involved in, IDA PMID:17720976
- BCAR1 (BCAR1 scaffold protein, Cas family member): involved in, IMP PMID:21245381
- HGF: involved in, IDA PMID:21245381
- LGMN (legumain): involved in, IDA (regulates intracellular protein localization) PMID:21237226
- APPL2 (adaptor protein, phosphotyrosine interacting with PH domain and leucine zipper 2): involved in, ISS; IEA
- NRP1 (neuropilin 1): involved in, IMP PMID:21245381
- APPL1 (adaptor protein, phosphotyrosine interacting with PH domain and leucine zipper 1): involved in, ISS; IEA

Genes annotated directly: involved in, IEA (4):
CASR GCLC GCLM VIL1

GO term: cellular response to hepatocyte growth factor stimulus
Any process that results in a change in state or activity of a cell (in terms of movement, secretion, enzyme production, gene expression, etc.) as a result of a hepatocyte growth factor stimulus.
Identifier: GO:0035729
Synonyms: cellular response to HGF stimulus
Parent terms: is a response to hepatocyte growth factor; is a cellular response to growth factor stimulus
